Organism: Homo sapiens
Source: Harmonizome dataset GO Biological Process Annotations 2015
Set type: biological process

Genes (7):
- CHEK1 (checkpoint kinase 1)
- PKN1 (protein kinase N1)
- DCAF1 (DDB1 and CUL4 associated factor 1)
- PRKCA (protein kinase C alpha)
- PRKCB (protein kinase C beta)
- HASPIN (histone H3 associated protein kinase)
- VRK1 (VRK serine/threonine kinase 1)

Gene set: histone-threonine phosphorylation
The modification of histones by addition of a phosphate group to a threonine residue. (Gene Ontology, GO_0035405)
Link: http://amigo.geneontology.org/amigo/term/GO:0035405
